Gene list: oxytetracycline CTD 00006459
Species: Homo sapiens
Database: Enrichr library DSigDB
Set type: genes related to a drug: targets, kinase assay hits, perturbation signatures and literature links
Resource: http://tanlab.ucdenver.edu/DSigDB/DSigDBv1.0/

Genes (50):
- SLC22A6 (solute carrier family 22 member 6)
- VCP (valosin containing protein)
- SOD1 (superoxide dismutase 1)
- PAFAH1B2 (platelet activating factor acetylhydrolase 1b catalytic subunit 2)
- CCL3 (C-C motif chemokine ligand 3)
- PLK1 (polo like kinase 1)
- POLB (DNA polymerase beta)
- CXCL8 (C-X-C motif chemokine ligand 8)
- TACC3 (transforming acidic coiled-coil containing protein 3)
- GSTO1 (glutathione S-transferase omega 1)
- TNNI3 (troponin I3, cardiac type)
- RIN1 (Ras and Rab interactor 1)
- BAZ2B (bromodomain adjacent to zinc finger domain 2B)
- CCL2 (C-C motif chemokine ligand 2)
- HIF1A (hypoxia inducible factor 1 subunit alpha)
- PABPC1 (poly(A) binding protein cytoplasmic 1)
- TNNT2 (troponin T2, cardiac type)
- PAFAH2 (platelet activating factor acetylhydrolase 2)
- POLK (DNA polymerase kappa)
- VEGFA (vascular endothelial growth factor A)
- SLC22A7 (solute carrier family 22 member 7)
- KAT2A (lysine acetyltransferase 2A)
- FEN1 (flap structure-specific endonuclease 1)
- CBX1 (chromobox 1)
- KDM4A (lysine demethylase 4A)
- CCL4 (C-C motif chemokine ligand 4)
- MPI (mannose phosphate isomerase)
- CCL5 (C-C motif chemokine ligand 5)
- PLA2G7 (phospholipase A2 group VII)
- PAFAH1B3 (platelet activating factor acetylhydrolase 1b catalytic subunit 3)
- DNMT1 (DNA methyltransferase 1)
- IL6R (interleukin 6 receptor)
- SUMO1 (small ubiquitin like modifier 1)
- CTDSP1 (CTD small phosphatase 1)
- GLS (glutaminase)
- MCL1 (MCL1 apoptosis regulator, BCL2 family member)
- BCL2L1 (BCL2 like 1)
- TNNC1 (troponin C1, slow skeletal and cardiac type)
- THRB (thyroid hormone receptor beta)
- RECQL (RecQ like helicase)
- PPP1CA (protein phosphatase 1 catalytic subunit alpha)
- ABL1 (ABL proto-oncogene 1, non-receptor tyrosine kinase)
- EIF4G1 (eukaryotic translation initiation factor 4 gamma 1)
- POLH (DNA polymerase eta)
- WRN (WRN RecQ like helicase)
- MAPT (microtubule associated protein tau)
- ARNT (aryl hydrocarbon receptor nuclear translocator)
- CACNA1H (calcium voltage-gated channel subunit alpha1 H)
- EIF4H (eukaryotic translation initiation factor 4H)
- EHMT2 (euchromatic histone lysine methyltransferase 2)
